Organism: Homo sapiens
Source: Probes & Drugs

Targets (4):
- BRD4 (bromodomain containing 4): biochemical pActivity 5.29
- EP300 (EP300 lysine acetyltransferase): inhibitor; biochemical pActivity 8.92; cellular pActivity 8.18
- CREBBP (CREB binding lysine acetyltransferase): inhibitor; biochemical pActivity 9.03; cellular pActivity 8.18
- BRPF1 (bromodomain and PHD finger containing 1): biochemical pActivity 5.34

Compound: GNE-781
